PPP1R12B (Homo sapiens): relations recorded in curated interaction databases

PPP1R12B interacts with ACTB (IntAct/BioGRID) [PMID 26496610]; ANK1 (BioGRID) [PMID 33961781]; ANK2 (BioGRID) [PMID 33961781]; ANK3 (BioGRID) [PMID 33961781]; ANKFY1 (BioGRID) [PMID 33961781]; ANKHD1 (BioGRID) [PMID 33961781]; ANKRD17 (BioGRID) [PMID 33961781]; ANKRD28 (BioGRID) [PMID 33961781]; ANLN (IntAct/BioGRID) [PMID 26496610, 31586073]; ASB1 (BioGRID) [PMID 33961781]; ASB3 (BioGRID) [PMID 33961781]; BBS1 (BioGRID) [PMID 33961781]; CD14 (IntAct/BioGRID) [PMID 26496610]; COPS6 (IntAct/BioGRID) [PMID 21145461]; CTNNB1 (BioGRID) [PMID 27684187]; DNPEP (BioGRID) [PMID 33961781]; DYNC1H1 (IntAct) [PMID 32814053]; E2F4 (BioGRID) [PMID 35253629]; ESR1 (IntAct/BioGRID) [PMID 31527615]; ESR2 (BioGRID) [PMID 29509190]; FGFR3 (IntAct) [PMID 32814053]; FKBP6 (IntAct/BioGRID) [PMID 26186194, 28514442, 33961781]; GMDS (BioGRID) [PMID 33961781]; GRIN2C (IntAct) [PMID 32814053]; GSN (IntAct) [PMID 32814053].
PPP1R12B interacts with HIF1AN (BioGRID) [PMID 33961781]; HNF4A (BIND) [PMID 14988562]; HNRNPL (BioGRID) [PMID 28611215]; HSPA8 (BioGRID) [PMID 9269769]; IL16 (BIND/BioGRID/HPRD) [PMID 12923170]; IMPACT (BioGRID) [PMID 33961781]; IQGAP1 (IntAct/BioGRID) [PMID 26496610]; ISCU (BioGRID) [PMID 33961781]; KIF14 (BioGRID) [PMID 31586073]; LRRC1 (BioGRID) [PMID 33961781]; MYH9 (IntAct/BioGRID) [PMID 26496610]; MYO18A (IntAct/BioGRID) [PMID 26496610]; MYO19 (IntAct/BioGRID) [PMID 26496610]; NOTCH1 (BioGRID) [PMID 33961781]; NOTCH2 (BioGRID) [PMID 33961781]; NOTCH3 (BioGRID) [PMID 33961781]; NUAK1 (IntAct/BioGRID) [PMID 24785407, 32707033]; PAN2 (BioGRID) [PMID 23398456]; PCNA (IntAct) [PMID 26030842]; PIK3R3 (IntAct/BioGRID) [PMID 25814554]; PPP1CA (BioGRID) [PMID 33961781]; PPP1CB (IntAct/BioGRID/HPRD) [PMID 9570949, 26496610, 26871637, 27880917, 28330616, 33961781]; PPP1CC (BioGRID) [PMID 30344098, 33961781]; PPP1R12A (IntAct/BioGRID) [PMID 28330616]; PPP1R13L (BioGRID) [PMID 33961781].
PPP1R12B interacts with PPP2R1A (BioGRID) [PMID 23443559]; PPP6R2 (BioGRID) [PMID 33961781]; PRKG1 (BioGRID) [PMID 10567269]; PSMD14 (BioGRID) [PMID 30745168]; SIK2 (BioGRID) [PMID 33947818]; SKP1 (BioGRID) [PMID 26344197]; SLC16A11 (IntAct) [PMID 28666119]; SYNPO (IntAct/BioGRID) [PMID 26496610]; TNKS (BioGRID) [PMID 33961781]; TNKS2 (BioGRID) [PMID 33961781]; TPP2 (BioGRID) [PMID 33961781]; USP47 (BioGRID) [PMID 33961781]; VIRMA (BioGRID) [PMID 29507755]; ZBTB18 (IntAct) [PMID 35800763].